Corticosteroid-induced glaucoma
Homo sapiens, DisGeNET, all sources

UMLS: C0339578
Class: Disease or Syndrome

Score below 0.1, mostly text-mined (6):
- MYOC (myocilin)
- ACTB (actin beta)
- MT-CO2 (mitochondrially encoded cytochrome c oxidase II)
- PTGS2 (prostaglandin-endoperoxide synthase 2)
- THBS1 (thrombospondin 1)
- MTCO2P12 (MT-CO2 pseudogene 12)
